# regulation of lipoprotein lipase activity (GO:0051004)

Organism: Homo sapiens
Source: miEAA, GO Annotations indirect mature

microRNAs (85):
hsa-miR-103a-3p hsa-miR-107 hsa-miR-1233-5p hsa-miR-1273h-5p hsa-miR-1285-3p hsa-miR-140-3p hsa-miR-148a-3p hsa-miR-148b-3p hsa-miR-149-3p hsa-miR-152-3p hsa-miR-15a-5p hsa-miR-15b-5p hsa-miR-16-5p hsa-miR-195-5p hsa-miR-219b-3p hsa-miR-24-3p hsa-miR-302c-3p hsa-miR-302f hsa-miR-30b-3p hsa-miR-3153 hsa-miR-3187-3p hsa-miR-3187-5p hsa-miR-3190-5p hsa-miR-328-5p hsa-miR-331-3p
hsa-miR-3652 hsa-miR-3689a-3p hsa-miR-3689b-3p hsa-miR-3689c hsa-miR-424-5p hsa-miR-4253 hsa-miR-4286 hsa-miR-4292 hsa-miR-4430 hsa-miR-4435 hsa-miR-4505 hsa-miR-4529-5p hsa-miR-454-3p hsa-miR-4640-5p hsa-miR-4697-3p hsa-miR-4701-5p hsa-miR-4726-5p hsa-miR-4728-5p hsa-miR-4738-5p hsa-miR-4779 hsa-miR-484 hsa-miR-497-5p hsa-miR-5189-5p hsa-miR-520f-3p hsa-miR-548s
hsa-miR-5787 hsa-miR-588 hsa-miR-6076 hsa-miR-6089 hsa-miR-612 hsa-miR-615-3p hsa-miR-647 hsa-miR-6508-3p hsa-miR-6721-5p hsa-miR-6731-5p hsa-miR-6733-5p hsa-miR-6739-5p hsa-miR-6756-5p hsa-miR-6758-5p hsa-miR-6766-5p hsa-miR-6778-5p hsa-miR-6779-5p hsa-miR-6780a-5p hsa-miR-6782-3p hsa-miR-6783-5p hsa-miR-6785-5p hsa-miR-6791-5p hsa-miR-6797-3p hsa-miR-6799-5p hsa-miR-6805-5p
hsa-miR-6838-5p hsa-miR-6842-3p hsa-miR-6856-5p hsa-miR-6860 hsa-miR-6862-5p hsa-miR-6883-5p hsa-miR-6885-5p hsa-miR-7106-5p hsa-miR-8085 hsa-miR-939-3p
